# Renal Interstitial Fibrosis MP:0003215

Organism: Mus musculus
Source: Enrichr library MGI Mammalian Phenotype Level 4 2024
Set type: genes associated with a phenotype
Resource: http://www.informatics.jax.org/

Genes (50):
- Agtr2 (angiotensin II receptor, type 2)
- Dcn (decorin)
- Col4a3 (collagen, type IV, alpha 3)
- Gdnf (glial cell line derived neurotrophic factor)
- Smad3 (SMAD family member 3)
- Umod (uromodulin)
- Mitf (melanogenesis associated transcription factor)
- Uox (urate oxidase)
- Fbln7 (fibulin 7)
- Fan1 (FANCD2/FANCI-associated nuclease 1)
- Dact3 (dishevelled-binding antagonist of beta-catenin 3)
- Crim1 (cysteine rich transmembrane BMP regulator 1)
- Mir204 (microRNA 204)
- Rasal1 (RAS protein activator like 1 (GAP1 like))
- Wwtr1 (WW domain containing transcription regulator 1)
- Lama5 (laminin, alpha 5)
- Aprt (adenine phosphoribosyl transferase)
- Xdh (xanthine dehydrogenase)
- Ptgs2 (prostaglandin-endoperoxide synthase 2)
- Aga (aspartylglucosaminidase)
- Grhpr (glyoxylate reductase/hydroxypyruvate reductase)
- Kcnn4 (potassium intermediate/small conductance calcium-activated channel, subfamily N, member 4)
- Pdss2 (prenyl (solanesyl) diphosphate synthase, subunit 2)
- Crb3 (crumbs family member 3)
- Col4a5 (collagen, type IV, alpha 5)
- Col4a4 (collagen, type IV, alpha 4)
- Cd1d1 (CD1d1 antigen)
- Slc2a9 (solute carrier family 2 (facilitated glucose transporter), member 9)
- Tmem218 (transmembrane protein 218)
- Mas1 (MAS1 proto-oncogene, G protein-coupled receptor)
- Hspa5 (heat shock protein family A (Hsp70) member 5)
- Aqp2 (aquaporin 2)
- Wt1 (WT1 transcription factor)
- Glis2 (GLIS family zinc finger 2)
- Pkd1 (polycystin 1, transient receptor potential channel interacting)
- Pkhd1 (polycystic kidney and hepatic disease 1)
- Mocos (molybdenum cofactor sulfurase)
- Lgmn (legumain)
- Lin7c (lin-7 homolog C, crumbs cell polarity complex component)
- Kctd1 (potassium channel tetramerisation domain containing 1)
- Trpv5 (transient receptor potential cation channel, subfamily V, member 5)
- Agt (angiotensinogen)
- REN
- Magi2 (membrane associated guanylate kinase, WW and PDZ domain containing 2)
- Lep (leptin)
- Sdccag8 (serologically defined colon cancer antigen 8)
- Fryl (FRY like transcription coactivator)
- Nos3 (nitric oxide synthase 3, endothelial cell)
- Lbr (lamin B receptor)
- Nphp3 (nephronophthisis 3 (adolescent))
